ESS-1
Homo sapiens, Enrichr library DepMap WG CRISPR Screens Sanger CellLines 2019

Set type: genes whose CRISPR knockout reduces the fitness of a cancer cell line
Resource: https://depmap.org/

Genes (572):
RPN1, DPH1, DYNLL1, CENPQ, KRTAP4-8, RPRD1B, USP7, HSP90B1, ENO1, NAA35, PCGF1, GTF3C5, CASTOR3P, POLE3, CTU2, PFDN5, CCDC144A, ACTR8, TLK2, CCDC112, GPATCH1, H3C1, LUC7L2, WBP1, SLC31A1,
VEZT, YME1L1, DHX30, RTRAF, YWHAZ, PFDN1, DSCC1, PSG5, WDR83, NOC3L, SERBP1, TAF13, ACACA, NDUFB10, TPRKB, HUS1, LIPT1, OCM2, CDK5RAP3, ASCC3, KANSL1, TIMM50, UBIAD1, TMEM258, AIRIM,
GTF2IRD2B, INTS15, ANP32B, VPS16, OXA1L, MVD, EFR3A, CCNL1, FUBP1, WDR7, SOD2, ARHGAP29, TELO2, BAZ1B, METTL17, ARHGAP11B, NBAS, CENPU, CIT, UBA3, CTU1, ITGB5, CTC1, ATP5F1C, MICB,
ORC5, ANKMY2, KIF20A, PMVK, ZRSR2, SYVN1, SHQ1, H2BC5, UBA6, TFDP1, CEP192, RRP36, PA2G4, RWDD4, RPL39L, TIMM29, PAK2, KDM2A, NIPBL, C19orf53, TAF2, MIS18A, ZNF519, RANBP1, AK4,
POT1, INTS5, PTMA, NASP, NUP42, ARFRP1, RGPD2, TRMT6, DNM1L, DCP2, HIRA, NOLC1, SRF, FAM91A1, COXFA4, UQCR11, MCPH1, NDUFAB1, DDA1, IFNA13, KRT8, TRPM7, CMC1, BORA, C9orf85,
TAS2R46, FDXR, EIF4B, MBTPS2, XRN1, RAB1B, DNAJC11, CCNB1, KGD4, SKP2, PTPMT1, AP3S1, OGDH, E2F3, CIP2A, PNKP, HSD17B12, ZNF578, DARS2, ZMAT2, CSTF1, UQCRH, MARK2, GFER, RTEL1,
CDK13, RNF31, RBM18, DHPS, TPI1, ARHGAP11A, TRA2B, EFHD2, SUPT4H1, QRSL1, METAP2, VPS54, UBE2S, C5orf15, ANAPC15, OGA, ARL4A, COX6A1, VEZF1, CTDNEP1, RPS19BP1, PRR23D1, TUBG2, ATL2, ZNF320,
KDSR, SUCLA2, ATG9A, PIGY, DNAJC19, BUD13, VPS37A, RBM7, EIF4G2, FMC1-LUC7L2, ALG13, TNPO1, ARPC2, PLBD1, FAM168A, CLASRP, DDX51, MLST8, RIF1, MT1B, RMI1, GGT1, BARD1, ENSA, WDR48,
WDR55, SART1, PPP1CA, ZFX, BTAF1, DNAJB6, ZNHIT6, ZZZ3, MED26, MRPS5, UFC1, MRPL17, NUDCD3, BIRC2, MED12, RNASEK, SPRY4, HMGB1, CENPH, VPS13D, NSMCE2, ODR4, ILK, ZNHIT1, HUWE1,
PARL, PSG2, SHCBP1L, NPEPPS, ICE2, KRTAP9-6, LSM14A, HMGB3, TRAF2, HSCB, RPL26L1, IFNL2, CRIPTO, KRTAP5-3, ALDH9A1, TTC4, NRBF2, CDS2, SMG7, MSTO1, ARID4B, CMTR2, ELP2, IDI1, DPH5,
POLR1E, DIS3, ZNF85, CXXC1, DCTN1, MRPL10, ZCRB1, NAE1, KAT5, YEATS4, CDIPT, FAM50A, ACO1, ZNF593, ACLY, KIF14, ZNF730, RTCB, USP1, RARS2, MBTPS1, CCNE2, RBM12, VRK1, NDUFC2,
SIGLEC11, LEO1, TAF8, CYB5R4, FXN, SUZ12, ING3, PTPN20, NOP2, RDM1, MICOS10, NOP9, POU5F1, DDX55, SMURF2, KRT81, TIPRL, FTSJ3, GATAD1, TFAP2A, PINX1, CLPB, APOBEC4, PICALM, MAP3K7,
CYCS, CFAP20, BECN1, MAP1LC3B, LCMT1, GLMN, UFL1, SLC25A38, ARID2, MRPS18A, HYDIN, JAM2, RELA, MED8, TRMT10C, FEN1, PPIL1, YWHAE, LAGE3, LIMS1, GPHRA, GYPE, WAC, ACTR1A, VCX2,
FAAP24, LCE2B, COL11A2, USP36, RAD9A, VMA12, FERMT2, DICER1, UBE2H, PDE6H, LGALS9, COG3, EEF1G, SPRR2G, UBE2G2, NME2, CHTF8, C3orf38, SPRR1B, UBC, RSPH9, SFSWAP, NOL11, NOP53, TSEN34,
PRB1, ZNF486, GTF2H3, ALG10B, MIA2, CCNC, GPI, ZMAT5, PFN1, VBP1, BTRC, SURF6, MMS19, SRP72, GAPDH, DHX33, MRPL16, DNLZ, MAU2, RPP25L, NUTM2F, GTF2H2, CUL1, GOLT1B, UFM1,
OLA1, ZNF148, RNF103-CHMP3, SUGT1, TAX1BP3, FRG2C, PGAM1, MRPL28, MARS2, CAPZA2, RPL10, CCDC86, PCNP, ELOF1, TAF5, RNF40, TIAL1, TRAIP, POMZP3, AMD1, RNF145, PBX2, UBE2Q1, CCNE1, KCTD10,
DEFB4A, H3C15, STX5, BRAT1, GATB, NHLRC2, WDR46, SLC7A1, SVBP, XRCC2, KRTAP23-1, MPHOSPH8, TSEN2, ETFB, UTP23, H2AC12, RNF13, PITRM1, WDR73, CDK12, B3GALT4, MYBL2, ITGAV, H2AZ1, GINM1,
TIPARP, DPAGT1, TOR1AIP2, SRP14, MED25, TGIF1, MIX23, ATP5MC1, SMS, UBA5, ZNF236, HSPD1, H2AB1, RPL29, AASDHPPT, AKR1D1, TBCE, PPP6C, PDCD5, DDX11, FNBP4, NDOR1, SPRR2D, FAM25A, MCTS1,
CKAP2, DOHH, ABHD17A, DNAJC9, DROSHA, THG1L, IPO7, PIH1D2, NFYB, PRCC, ACTR3, ATP5MGL, ACSL3, ANLN, SRPRB, PARP6, SCAF4, PRAC1, CEP57L1, TUBA3D, VPS52, TYRO3, GNB1L, AZGP1, CNOT1,
POLRMT, SEPTIN2, XRCC3, FAM133B, NELFA, MRE11, INO80B, CCAR1, POLR2M, DNAAF10, HNRNPM, OIP5, GLRX5, VMA22, GEMIN2, NEK2, IWS1, CETN2, ACIN1, HNRNPR, PTPA, GTF3C4, NAA25, TOMM20, SOFU1,
HYOU1, NHERF4, DNAJA1, NSMCE4A, FAM133A, EP400, UBE2N, MYH9, ADAT3, LSM10, HSBP1, HEATR3, DCTN4, MRPL43, EDC4, VHL, ORC2, APEX2, BRD8, FAM86C1P, DPH6, PGK1, INTS14, WDR74, TMX2,
MTHFD2L, BRCA1, CRLS1, MRGBP, MED24, TADA2A, ACTB, DEFB129, TDG, POTEE, PRAMEF22, AQP7, DMRTC1, CHMP5, PPP2R3C, MRPL53, PAXBP1, RAP1B, AHCY, DPY30, RING1, ELP5, RPL36AL, CDH2, SNRPC,
SLC25A5, PIK3C3, ZNF143, DPCD, DHX35, TSEN54, PRKRA, BRD2, POLR1D, ZNF468, KPNA4, LGALS9C, DCLRE1B, TCEAL7, NXF1, TIMM22, ORC3, CDK2, NOC4L, TRIM37, CHD4, BSG
